# atosiban

Organism: Homo sapiens
Source: DrugCentral

Targets (4):
- AVPR1A (arginine vasopressin receptor 1A): pKi 9.82; gpcr
- OXTR (oxytocin receptor): antagonist; mechanism of action; pKi 7.96; gpcr
- AVPR1B (arginine vasopressin receptor 1B): pKi 7.36; gpcr
- AVPR2 (arginine vasopressin receptor 2): pKi 6.48; gpcr
